Organism: Caenorhabditis elegans
Source: WormBase anatomy annotations

Genes expressed here (71):
- mir-234 (ncRNA): WBPaper00056892
- flp-20 (FMRF-Like Peptide): WBPaper00024197; WBPaper00060815 | enriched, WBPaper00061651; WBPaper00065841
- acr-23 (Acetylcholine receptor monepantel-1;Betaine receptor acr-23): WBPaper00044443 | enriched, WBPaper00065841
- cam-1 (Tyrosine-protein kinase receptor cam-1): WBPaper00003851
- goa-1 (Guanine nucleotide-binding protein G(o) subunit alpha): WBPaper00002141
- pkc-1 (Protein kinase C;Protein kinase C-like 1B): WBPaper00001919
- scc-1 (Sister chromatid cohesion protein 1): WBPaper00005937
- mec-7 (Tubulin beta-1 chain): WBPaper00001570; WBPaper00001829; WBPaper00001881; 2 more | enriched, WBPaper00061651; WBPaper00065841
- ceh-14 (LIM/homeobox protein ceh-14): WBPaper00042307
- gab-1 (Gamma-aminobutyric acid receptor subunit beta): WBPaper00050266; WBPaper00040420 | enriched, WBPaper00065841
- srg-31 (Serpentine receptor class gamma-31): enriched, WBPaper00065841 | uncertain, WBPaper00053510
- egl-46 (Transcription factor egl-46): WBPaper00004624
- unc-8 (Degenerin unc-8): WBPaper00002646
- chdp-1 (Calponin homology domain-containing protein): WBPaper00049835 | enriched, WBPaper00061651
- mec-10 (Degenerin mec-10): WBPaper00001871 | enriched, WBPaper00061651; WBPaper00065841
- mec-19 (uncharacterized protein): WBPaper00040420 | enriched, WBPaper00061651; WBPaper00065841
- egl-21 (Carboxypeptidase E): WBPaper00005776 | enriched, WBPaper00061651
- unc-69 (Short coiled-coil protein;Short coiled-coil protein homolog): WBPaper00027646
- unc-40 (Netrin receptor unc-40): WBPaper00046993
- C03A3.3 (Metallo-beta-lactamase domain-containing protein): WBPaper00005356 | enriched, WBPaper00061651; WBPaper00065841
- elp-1 (Echinoderm microtubule-associated protein-like elp-1;HELP domain-containing protein): WBPaper00032363 | enriched, WBPaper00061651; WBPaper00065841
- frpr-12 (G-protein coupled receptors family 1 profile domain-containing protein): WBPaper00062108 | enriched, WBPaper00061651; WBPaper00065841
- pat-6 (Paralyzed arrest at two-fold protein 6): WBPaper00005915
- nck-1 (NCK (Non-Catalytic region of tyrosine Kinase) adaptor protein family): WBPaper00038275
- pag-3 (Zinc finger protein GFI1 homolog pag-3): WBPaper00002800
- ahr-1 (Aryl hydrocarbon receptor protein 1): WBPaper00013450; WBPaper00055360 | enriched, WBPaper00065841
- unc-62 (Homeobox protein unc-62): WBPaper00060123 | enriched, WBPaper00065841
- lin-41 (Protein lin-41): WBPaper00061922
- mec-4 (Degenerin mec-4): WBPaper00002471; WBPaper00003265 | enriched, WBPaper00061651; WBPaper00065841
- ddl-2 (WASH complex subunit homolog 1): uncertain, WBPaper00040689
- unc-32 (V-type proton ATPase 116 kDa subunit a 1): WBPaper00004601
- zyg-8 (Serine/threonine-protein kinase zyg-8): WBPaper00041513
- nssp-76 (Activin_recp domain-containing protein): WBPaper00005356 | enriched, WBPaper00061651; WBPaper00065841
- madd-2 (E3 ubiquitin-protein ligase TRIM9): WBPaper00036485
- frpr-4 (G-protein coupled receptors family 1 profile domain-containing protein): WBPaper00048822
- rhgf-2 (DH domain-containing protein): WBPaper00040835
- unc-36 (Voltage-dependent calcium channel unc-36): WBPaper00027747
- nlp-69 (Neuropeptide-Like Protein): WBPaper00040420 | enriched, WBPaper00065841
- lgc-37 (Ligand-Gated ion Channel): WBPaper00050266; WBPaper00040420 | enriched, WBPaper00065841
- mec-6 (Mechanosensory abnormality protein 6): WBPaper00005591
- tiam-1 (DH domain-containing protein): WBPaper00041074
- catp-8 (putative manganese-transporting ATPase catp-8): WBPaper00061583
- baz-2 (Bromodomain adjacent to zinc finger domain protein 2): WBPaper00003997
- mec-17 (Alpha-tubulin N-acetyltransferase 1;N-acetyltransferase domain-containing protein): WBPaper00005356 | enriched, WBPaper00061651; WBPaper00065841
- gar-1 (G-protein coupled receptors family 1 profile domain-containing protein;putative muscarinic acetylcholine receptor gar-1): WBPaper00004388
- top-1 (DNA topoisomerase 1): WBPaper00040927
- exc-7 (RRM domain-containing protein): WBPaper00058767
- egl-3 (Neuroendocrine convertase 2): WBPaper00004977
- zag-1 (Zinc finger E-box-binding homeobox protein zag-1): WBPaper00055360
- ani-1 (Anillin-like protein 1): WBPaper00046615
- sax-7 (Fibronectin type-III domain-containing protein;Neuroglian)
- mpz-1 (PDZ domain-containing protein): WBPaper00028370
- kal-1 (WAP-type 'four-disulfide core): WBPaper00004727; WBPaper00005236
- unc-53 (Adapter protein unc-53;Calponin-homology (CH) domain-containing protein): WBPaper00005353 | enriched, WBPaper00065841
- inx-7 (Innexin;Innexin-7): WBPaper00034741
- tba-1 (Tubulin alpha chain): WBPaper00002176; WBPaper00002275 | enriched, WBPaper00061651
- lin-14 (Protein lin-14): WBPaper00041184
- lin-29 (C2H2-type domain-containing protein;Zinc finger transcription factor lin-29): WBPaper00055982
- unc-86 (Transcription factor unc-86): WBPaper00001357; WBPaper00060123; WBPaper00060815 | enriched, WBPaper00065841
- cct-2 (T-complex protein 1 subunit beta): WBPaper00005356
- mec-2 (Band 7 domain-containing protein;Mechanosensory protein 2): WBPaper00002333; WBPaper00024569 | enriched, WBPaper00061651; WBPaper00065841
- pat-4 (Integrin-linked protein kinase homolog pat-4): WBPaper00005261
- mtd-1 (Protein mtd-1): WBPaper00005559 | enriched, WBPaper00061651; WBPaper00065841
- unc-97 (LIM domain-containing protein unc-97): WBPaper00003361
- mec-3 (Mechanosensory protein 3): WBPaper00001237; WBPaper00048777; WBPaper00060123; 1 more | enriched, WBPaper00061651; WBPaper00065841
- lin-4 (ncRNA): WBPaper00041184
- mig-10 (Abnormal cell migration protein 10): WBPaper00027185 | enriched, WBPaper00061651
- flp-8 (FMRF-Like Peptide): WBPaper00003889; WBPaper00024197; WBPaper00050713; 1 more | enriched, WBPaper00061651; WBPaper00065841
- pdfr-1 (Calcitonin receptor-like protein 1): WBPaper00041718
- mig-5 (Segment polarity protein dishevelled homolog mig-5): WBPaper00028396
- cct-4 (T-complex protein 1 subunit delta): WBPaper00005356 | enriched, WBPaper00061651

Genes expressed here: WBPaper00060123 (17):
- ceh-100 (Homeobox domain-containing protein)
- ceh-18 (Homeobox protein ceh-18;POU domain protein)
- ceh-20 (Homeobox protein ceh-20)
- ceh-21 (Homeobox protein ceh-21)
- ceh-30 (Homeobox protein ceh-30)
- ceh-38 (Homeobox protein ceh-38;One cut domain family member)
- ceh-39 (Homeobox protein ceh-39)
- ceh-41 (Homeobox domain-containing protein)
- ceh-44 (Homeobox protein cut-like ceh-44)
- ceh-48 (One cut domain family member)
- ceh-58 (Homeobox domain-containing protein)
- ceh-74 (Homeobox domain-containing protein)
- ceh-82 (Homeobox domain-containing protein)
- ceh-88 (Homeobox domain-containing protein)
- ceh-89 (Homeodomain-only protein)
- vab-3 (Paired box protein 6 homolog)
- zfh-2 (Zinc Finger and Homeobox;Zinc finger homeobox protein 4;Zinc finger protein)

Genes expressed here: enriched, WBPaper00061651 (65):
gpc-2 unc-2 F35C8.9 pghm-1 sbt-1 unc-104 ric-4 cct-6 F54G2.1 C15H9.9 nlp-14 rps-21 tent-5 unc-44 F56F10.2 C34F6.10 F49E2.5 klp-4 akap-1 rrn-3.1 apl-1 oig-1 ptp-3 lis-1 oaz-1
F21D12.3 sup-1 Y97E10C.1 eat-16 tos-1 zyx-1 ben-1 ldh-1 nssp-51 lec-2 mca-3 nkb-3 msa-1 fat-1 hsp-16.2 unc-43 pck-1 C24A3.2 ubh-1 drn-1 unc-76 T23C6.4 cab-1 C53C7.5 C30E1.9
C17E4.10 spc-1 unc-108 nac-3 nssp-79 pde-2 lntl-1 ida-1 rps-29 sto-5 eat-6 F58H10.1 ftt-2 R13H4.5 hsp-70

Genes expressed here: enriched, WBPaper00061651; WBPaper00065841 (76):
- acp-2 (ACid Phosphatase family)
- C02B8.3 (DUF5354 domain-containing protein)
- C03A3.1 (TMEM135_C_rich domain-containing protein;uncharacterized protein)
- C09E7.6 (pseudo)
- C17G10.7 (uncharacterized protein)
- C24A3.4 (Alpha-methylacyl-CoA racemase)
- C28H8.5 (ShKT domain-containing protein)
- C52B9.10 (uncharacterized protein)
- cdka-1 (Cyclin-dependent kinase 5 activator 1)
- cla-1 (Protein clarinet)
- crim-1 (Cysteine-rich motor neuron 1 protein;Cysteine-rich motor neuron 1 protein-like)
- cutl-26 (ZP domain-containing protein)
- edc-3 (DFDF domain-containing protein)
- exc-9 (Cysteine-rich protein 1)
- F22B5.4 (Mitochondrial cytochrome c oxidase subunit VIa)
- F31A3.3 (uncharacterized protein)
- F32B4.5 (KCTD8/12/16 H1 domain-containing protein)
- F35H12.6 (Movement protein)
- F43G9.13 (Vesicle transport protein)
- F53C3.6 (CX domain-containing protein)
- F58H1.7 (Prohormone-4)
- flp-16 (GQTFVRF-amide)
- flp-7 (TPMQRSSMVRF-amide 2)
- glb-11 (GLoBin related)
- glb-3 (Globin domain-containing protein)
- gly-12 (Alpha-1,3-mannosyl-glycoprotein 2-beta-N-acetylglucosaminyltransferase)
- gtnt-48 (Glycosyltransferase family 92 protein)
- hex-1 (Beta-hexosaminidase A)
- hlb-1 (Liprin-beta homolog)
- hot-6 (Protein quiver)
- K07C10.3 (ncRNA)
- klp-7 (Kinesin-like protein)
- kvs-4 (BTB domain-containing protein;putative voltage-gated potassium channel subunit kvs-4)
- mab-23 (DM domain-containing protein mab-23)
- mec-1 (BPTI/Kunitz inhibitor domain-containing protein;CRE-MEC-1 protein;Papilin)
- mec-12 (Detyrosinated tubulin alpha-3 chain)
- mec-14 (NADP-dependent oxidoreductase domain-containing protein)
- mec-15 (F-box/WD repeat-containing protein mec-15)
- mec-18 (AMP-binding domain-containing protein)
- mec-9 (Kunitz/Bovine pancreatic trypsin inhibitor domain protein)
- mrps-14 (Small ribosomal subunit protein uS14m)
- nlp-50 (Neuropeptide-Like Protein)
- nlp-53 (Neuropeptide-Like Protein)
- nlp-55 (Neuropeptide-Like Protein)
- nlp-99 (Neuropeptide-Like Protein)
- nrde-2 (Nuclear exosome regulator NRDE2)
- nssp-18 (U-scoloptoxin(04)-)
- nssp-37 (Neuropeptide-Like Protein)
- nssp-57 (TransThyretin-Related family domain)
- nssp-7 (Activin_recp domain-containing protein)
- nssp-83 (Neuropeptide-Like Protein)
- nssp-88 (Neuropeptide-Like Protein)
- nssp-89 (Neuropeptide-Like Protein)
- papl-1 (Purple acid phosphatase)
- ptr-5 (SSD domain-containing protein)
- R01E6.7 (DUF19 domain-containing protein)
- R07A4.3 (uncharacterized protein)
- ric-8 (Chaperone ric-8;Synembryn;Synembryn-A)
- snt-6 (C2 domain-containing protein)
- srb-5 (Serpentine receptor class beta-5)
- T05E11.9 (ncRNA)
- T10G3.8 (Cyclin-dependent kinase inhibitor)
- tag-273 (LIM zinc-binding domain-containing protein)
- tbca-1 (Tubulin-specific chaperone A)
- trf-2 (MATH domain-containing protein)
- twk-10 (Potassium channel domain-containing protein)
- twk-49 (Potassium channel domain-containing protein)
- txt-13 (transcellular chaperone signaling (x)cross tissue)
- unc-24 (Band 7 domain-containing protein)
- Y116F11A.6 (CARD domain-containing protein)
- Y42H9AR.5 (FMRF-Like Peptide)
- Y51H4A.1 (uncharacterized protein)
- ZK353.10 (Cell division protein FtsL)
- ZK384.7 (ncRNA)
- ZK54.3 (MFS transporter)
- znf-474 (C2HC/C3H-type domain-containing protein)

Genes expressed here: enriched, WBPaper00065841 (281):
abt-2, agmo-1, alr-1, atic-1, attf-6, B0034.1, B0507.3, bath-37, BE10.7, best-23, bgnt-1.2, C01C4.3, C01H6.3, C03A3.9, C04F12.7, C05C12.6, C06E2.1, C06E4.2, C07A4.2, C07C7.1, C08G5.3, C08G5.6, C16B8.5, C16D9.5, C17H12.33,
C25A6.1, C25B8.8, C27D6.11, C35A11.4, C35D10.12, C44H4.8, C50D2.2, C53D6.5, cal-1, cca-1, cdd-1, cdh-4, cdkl-1, cepr-104.3, cest-9.2, chaf-1, chkr-2, cls-3, cmk-1, cnnm-1, col-115, col-163, col-44, col-89, cpin-1,
cpna-4, cpx-2, cutl-19, cyts-1, D1022.15, D1022.17, D2007.2, daf-6, ddr-1, ddr-2, deg-1, deg-3, des-2, dgk-5, dhs-31, dmsr-5, dmsr-7, dod-24, dop-4, dop-5, dyc-1, dzpr-1, E01G6.2, eat-4, ensh-1,
eri-1, F01D5.8, F02A9.1, F07C3.3, F07C3.9, F13D12.10, F13E9.19, F13H10.1, F13H6.5, F15G9.6, F16F9.4, F19C7.8, F19D8.2, F20D6.8, F21C10.3, F22F7.8, F28E10.16, F31B12.3, F32B5.2, F33E11.2, F36A2.14, F36G3.1, F36H9.7, F40H3.15, F40H3.3,
F40H6.2, F42A9.9, F45E10.2, F45H10.5, F46B6.2, F46F2.5, F46G11.4, F49E10.2, F49E12.10, F49H12.3, F52D10.2, F53F4.4, F56A11.4, F57H12.5, F59G1.4, fbxb-78, fbxb-80, fbxl-5, flh-3, flp-14, flp-4, fmil-1, folt-3, frpr-10, frpr-11,
frpr-5, fut-1, gcy-35, gcy-37, glb-27, glb-29, glb-9, glr-7, gmap-2, gnrr-5, gpa-16, gst-40, H01G02.3, H09F14.1, hmbx-1, hot-4, hst-3.1, ilkp-1, ins-10, ins-25, ipp-5, jbts-14, jip-1, K02E11.14, K04A8.2,
K09C8.2, kola-1, kqt-1, kvs-1, lgc-12, lgc-38, lgc-39, lgc-40, lgc-55, lin-39, linc-136, linc-167, linc-19, linc-25, linc-40, lips-1, lite-1, lron-15, ltd-1, lurp-1, M01H9.4, M03A1.8, M03E7.1, M176.15, mab-21,
mab-5, mam-2, marc-1, mec-8, mig-13, mig-39, mlck-1, mlt-2, mom-5, mps-1, msrp-7, mtm-6, nas-6, ncs-5, ncs-7, nep-2, nep-21, nid-1, nlp-68, nlp-7, npr-12, npr-5, nssp-14, nssp-2, nssp-28,
nssp-3, nssp-38, nssp-45, nssp-65, octr-1, pifk-1B, poml-1, ptl-1, pup-3, qua-1, R03G8.6, R105.1, R10E12.2, R12B2.8, rabs-5, rbf-1, rga-6, rgef-1, rig-1, rnp-9, ser-6, slc-17.5, snt-2, spp-19, sprr-1,
srab-12, srb-17, sre-4, sre-45, sro-1, ssr-2, str-204, sul-2, sup-12, syx-3, T03F7.5, T04B2.1, T04B2.3, T05B9.2, T05C1.2, T06A10.106, T10G3.1, T10H10.2, T13C2.7, T20B3.14, T22C8.1, T25B2.2, T26H10.2, T26H5.8, tbcb-1,
twk-17, twk-28, twk-45, ugt-59, unc-13, unc-58, vab-19, viln-1, W02B8.1, W05G11.8, Y17D7C.9, Y32G9B.1, Y37E11AL.1, Y37E11AL.15, Y43F8C.23, Y43F8C.24, Y44A6D.7, Y48G10A.6, Y51H7C.3, Y54G11A.1, Y60A3A.23, Y71F9AL.6, Y73B3B.5, Y82E9BL.18, ZC487.1,
ZK1067.4, ZK154.1, ZK353.4, ZK675.4, ZK688.1, ZK863.1

Structure: PVM
Neuron class of one neuron, posterior ventral microtuble cell, touch receptor.
Identifier: WBbt:0004086
Parent terms: is a touch receptor neuron; is a posterior lateral left ganglion
Child terms with annotated genes: QL.paa nucleus (1)
